GO term: positive regulation of metanephric mesenchymal cell migration by platelet-derived growth factor receptor-beta signaling pathway
Species: Mus musculus
Database: Gene Ontology annotations
Description: Any process that increases the frequency, rate or extent of metanephric mesenchymal cell migration resulting from the platelet-derived growth factor receptor-beta signaling pathway.
Identifier: GO:0035793
Synonyms: positive regulation of metanephric mesenchymal cell migration by betaPDGF receptor signaling pathway; positive regulation of metanephric mesenchymal cell migration by PDGF receptor-beta signaling pathway; positive regulation of metanephric mesenchymal cell migration by PDGFR-beta signaling pathway; positive regulation of metanephric mesenchymal cell migration by platelet-derived growth factor receptor-beta signalling pathway
Parent terms: is a regulation of metanephric mesenchymal cell migration by platelet-derived growth factor receptor-beta signaling pathway; is a positive regulation of metanephric mesenchymal cell migration
Aspect: biological process
Evidence codes: IEA electronic annotation; IMP mutant phenotype; ISO sequence orthology; ISS sequence or structural similarity

Genes annotated directly (3):
- Pdgfa (platelet derived growth factor, alpha): involved in, ISS; IEA; ISO
- Pdgfb (platelet derived growth factor subunit B): involved in, ISS; ISO
- Pdgfrb (platelet derived growth factor receptor, beta polypeptide): involved in, IMP PMID:19019919
